MUSK (muscle associated receptor tyrosine kinase)
Homo sapiens, KEA3, GTEx.coexp library

Content: genes co-expressed with the kinase across GTEx samples

Co-expressed genes (300):
ABCF1, ABCF2, ABLIM2, ACTN2, ACVR2B-AS1, ADRM1, ADSL, AIMP2, ALPK3, AMOTL1, AMPD3, ANKRD23, ARID5B, ART1, ART3, ASB16, ASB2, ASB5, ASB8, ATE1, BCL2L13, BEST3, BIN1, BRF2, BTBD1,
BYSL, C19orf47, C22orf39, C5orf22, CACNB1, CACNG1, CACNG6, CAND2, CAP2, CAVIN4, CCDC43, CDC37L1, CDV3, CEBPZ, CFAP61, CHMP1B, CHRNA1, CHRNB1, CHRND, CHRNG, CKM, CLIP1, CLTCL1, CMSS1, CMYA5,
CNBP, COA7, COPS3, COPS5, COPS8, COQ8A, CORO6, COX10, CRNKL1, CSDE1, CUL4A, CUL5, CYB5R1, DCAF6, DDX19A, DHRS7, DHX36, DNASE1L1, DUSP13B, E2F6, ECPAS, EFCAB7, EGLN1, EIF2B3, EIF3A,
EIF3C, EIF4E2, EMC6, ENO3, EPS15L1, ERFE, EXOC8, EYA4, FAM222B, FASTKD2, FASTKD5, FBXO10, FBXO32, FEM1A, FEM1B, FHL3, FLII, FXR1, GCFC2, GLRX, GNPAT, GPATCH4, GYG1, HECTD1, HEXIM2,
HIF1AN, HJV, HMGN3-AS1, HOXC10, HOXC9, IP6K3, IPO7, ITIH6, JPH1, JSRP1, KARS1, KCMF1, KCNJ11, KEAP1, KLHL21, KLHL27, KLHL30, KLHL38, KLHL40, KLHL41, KPNA1, KPNA3, KPNA4, LBX1, LINC00160,
LINC00589, LINC01563, LINC01996, LINGO4, LMOD3, LRRC47, MAFA, MAPK12, MCPH1, MIOS, MKNK2, MLIP, MNAT1, MRLN, MRPL14, MRPS17, MRPS18A, MYBPC1, MYBPC2, MYF5, MYF6, MYL11, MYO18A, MYO18B, MYOG,
MYOZ1, MYPN, NAA30, NAA50, NAF1, NEB, NEDD4, NEU3, NFE2L1, NODAL, NPLOC4, NRAP, OBSCN, OGFOD1, OPTN, OSBPL11, OSBPL6, P2RX6, PACSIN3, PAX7, PCNT, PDAP1, PDCD2L, PDE4D, PDE4DIP,
PDLIM3, PFKM, PGM1, PGPEP1L, PHKA1, PHKG1, PHTF2, PITX2, PLA2G15, PLAA, POLR3D, POLR3E, POLR3GL, POPDC1-AS1, POPDC3, PPP1R27, PPP3CC, PPTC7, PRECSIT, PRKAA2, PRKAB2, PRKAR2A, PROB1, PRRT3-AS1, PSMA7,
PSMB5, PSMC1, PSMC2, PSMC6, PSMD1, PSMD11, PSMD12, PSMD2, PSMD3, PSMD4, PSMD7, PSMD8, PSME4, PTCD1, PTGES3L, PUDP, PVRIG, PYGM, PYGO1, QRSL1, RAB12, RAD23A, RAI1-AS1, RAPSN, RBM24,
RETREG1, RNF123, RPP25L, RPUSD4, RRAD, RRM2B, RRP15, RRS1, RWDD2B, RYR1, SAR1B, SCHIP1, SGCA, SIX1, SIX4, SLC19A2, SLC29A2, SLC7A6, SLC8A3, SLN, SMIM2-IT1, SMTNL2, SNORA31B, SOD2, SPPL2A,
SPRTN, SPTB, SQSTM1, STAC3, STAM, STRIT1, STRN3, STYXL2, SYNC, TADA2B, TAF12-DT, TATDN1, TBX15, TEAD4, THRAP3, TMEM11, TMEM233, TMEM38B, TNNC2, TNNI2, TNNT1, TNNT3, TRAPPC2B, TRDN, TRIM32,
TRIM52-AS1, TRIM54, TRIM63, TRIM72, TSNAX, TSR1, TTN, TXLNB, UBAC1, UBE3A, UBFD1, UBR3, UCP3, UNC45B, USO1, USP13, USP38, UTP11, UTP4, YBX3, ZBED1, ZBTB38, ZBTB43, ZC3HC1, ZRANB1
